ACTRT3
Homo sapiens, miEAA, NPInter mature

microRNAs (2):
- hsa-miR-296-3p
- hsa-miR-6835-3p
